Organism: Mus musculus
Source: Gene Ontology annotations
Aspect: biological process
Evidence codes: IBA biological aspect of ancestor; IEA electronic annotation; IMP mutant phenotype; ISO sequence orthology; ISS sequence or structural similarity

Genes annotated directly (10):
- Fer (FER tyrosine kinase): involved in, ISS; IEA; ISO
- Mvb12a (multivesicular body subunit 12A): involved in, IBA; IEA; ISO
- Rhbdf1 (rhomboid 5 homolog 1): involved in, ISS; IBA; IEA; ISO
- Wdr54 (WD repeat domain 54): involved in, ISS; IEA; ISO
- Ceacam1 (CEA cell adhesion molecule 1): involved in, IMP PMID:15467833; ISS; ISO
- Mvb12b (multivesicular body subunit 12B): involved in, IBA; IEA; ISO
- Ceacam2 (CEA cell adhesion molecule 2): involved in, ISO
- Rhbdf2 (rhomboid 5 homolog 2): involved in, IBA
- Cdh13 (cadherin 13): involved in, IEA; ISO
- Ptpn12 (protein tyrosine phosphatase, non-receptor type 12): involved in, ISS; IBA; IEA; ISO

Further genes annotated to more specific terms (63):
Plau Adra2a Esr1 Socs4 Hip1r Ralb Sack1b Chmp6 Itga1 Sos1 Spry3 Rala Ptprj Psen1 Rab7 Hip1 Dgkd Vps25 Fbxw7 Cbl Pde6g Dab2ip Mmp9 Zgpat Snx5
Errfi1 Mvp Shkbp1 Cnot9 Tgfb1 Plaur Spry4 Rnf115 Tfap2a Ptpn2 Nppa Zfyve28 Antxr1 Neu3 Gper1 Esr2 Ptprf Sh3gl2 Agt Cblb Spry1 Agr2 Hap1 Tsg101 Afap1l2
Fasl Adam17 Cblc Psen2 Nup62 Rnf126 Dusp3 Pde6h Ccdc88a Spry2 Gprc5a Socs5 Egfr

GO term: regulation of epidermal growth factor receptor signaling pathway
Any process that modulates the frequency, rate or extent of epidermal growth factor receptor signaling pathway activity.
Identifier: GO:0042058
Synonyms: regulation of EGF receptor signaling pathway; regulation of EGF receptor signalling pathway; regulation of EGFR signaling pathway
Parent terms: is a regulation of ERBB signaling pathway
Regulates: regulates epidermal growth factor receptor signaling pathway
Child terms with annotated genes: negative regulation of epidermal growth factor receptor signaling pathway (34); positive regulation of epidermal growth factor receptor signaling pathway (30)
